Organism: Xenopus tropicalis
Source: Alliance of Genome Resources disease annotations
Evidence codes: IEA electronic annotation

Associated genes (1):
- slitrk2 (SLIT and NTRK like family member 2): implicated via orthology, IEA based on SLITRK2 (Hsa), Slitrk2 (Mmu)

Disease: non-syndromic X-linked intellectual developmental disorder 111
A non-syndromic X-linked intellectual disability characterized by different degrees of impaired intellectual development associated with motor, speech and behavioral impairments that has material basis in hemizygous or heterozygous mutation in the SLITRK2 gene on chromosome Xq27.
Identifier: DOID:0060929
Synonyms: SLITRK2-RELATED CONDITION; XLID111; X-Linked Intellectual Developmental Disorder 111
Parent terms: is a non-syndromic X-linked intellectual disability
